SB-251527
Homo sapiens, Probes & Drugs

Targets (7):
- BRDT (bromodomain testis associated): biochemical pActivity 4.89
- CSNK1D (casein kinase 1 delta): inhibitor; biochemical pActivity 6.2
- CSNK1E (casein kinase 1 epsilon): inhibitor; biochemical pActivity 5.91
- MAPK11 (mitogen-activated protein kinase 11): inhibitor; biochemical pActivity 6.86
- MAPK14 (mitogen-activated protein kinase 14): inhibitor; biochemical pActivity 8.24
- MAPKAPK2 (MAPK activated protein kinase 2): inhibitor; biochemical pActivity 8.87
- PKN3 (protein kinase N3): inhibitor; biochemical pActivity 5.83
